# folic acid receptor activity

Organism: Macaca mulatta
Source: Gene Ontology annotations
Aspect: molecular function
Evidence codes: IBA biological aspect of ancestor; IEA electronic annotation

Combining selectively with extracellular folic acid and delivering it into the cell via endocytosis.

Genes annotated directly (2):
- FOLR1 (folate receptor alpha): enables, IBA; IEA
- FOLR2 (folate receptor beta): enables, IBA; IEA

Identifier: GO:0061714
Synonyms: folate receptor activity
Parent terms: is a cargo receptor activity
